# Testis Reperfusion Injury

Organism: Rattus norvegicus
Source: Rat Genome Database disease ontology annotations
Evidence codes: IDA direct assay; IEP expression pattern; IMP mutant phenotype

Adverse functional, metabolic, or structural changes in ischemic tissues resulting from the restoration of blood flow to the testes, including swelling; hemorrhage; necrosis; and damage from free radicals.

Genes annotated directly (12):
- Casp9 (caspase 9): IEP PMID:26754107
- Mapk1 (mitogen activated protein kinase 1): treatment, IMP PMID:15944243
- Bcl2 (BCL2, apoptosis regulator): IEP PMID:26754107
- Bax (BCL2 associated X, apoptosis regulator): IEP PMID:26754107
- Apaf1 (apoptotic peptidase activating factor 1): treatment, IEP PMID:27748062
- Uchl5 (ubiquitin C-terminal hydrolase L5): IEP PMID:24189580
- Hif1a (hypoxia inducible factor 1 subunit alpha): IEP PMID:12193413
- Hmox1 (heme oxygenase 1): treatment, IMP PMID:23142244
- Mapk3 (mitogen activated protein kinase 3): treatment, IMP PMID:15944243
- Casp3 (caspase 3): IEP PMID:26754107
- Xdh (xanthine dehydrogenase): treatment, IDA PMID:23769121
- Nos3 (nitric oxide synthase 3): IEP PMID:18205898

Identifier: DOID:9001390
Synonyms: Testicular Ischemia-Reperfusion Injury; Testicular Reperfusion Injury; Testis Ischemia-Reperfusion Injury
Parent terms: is a testicular disease; is a Reperfusion Injury
